Pathway Commons Protein-Protein Interactions
Organism: Homo sapiens
Source: Harmonizome
Protein-protein interactions from low-throughput or high-throughput studies aggregated by Pathway Commons from the following databases: Reactome, NCI Pathways, PhosphoSite, HumanCyc, HPRD, PANTHER, DIP, BioGRID, IntAct, BIND, Transfac, MiRTarBase, Drugbank, Recon X, Comparative Toxicogenomics Database, and KEGG

## HLX
H2.0-like homeobox.  (NCBI Entrez Gene Database, 3142)
Genes: EED, EZH2, HDAC1, STAT4, SUZ12, UBC

## KLHDC4
kelch domain containing 4.  (NCBI Entrez Gene Database, 54758)
Genes: KDM1A, SUV39H1, SUV39H2, TERF1, UBC

## GZF1
GDNF-inducible zinc finger protein 1.  (NCBI Entrez Gene Database, 64412)
Genes: NFATC1, NPM1, NRF1, NUCLEOLIN, YBX1

## COQ9
coenzyme Q9. This locus represents a mitochondrial ubiquinone biosynthesis gene. The encoded protein is likely necessary for biosynthesis of coenzyme Q10, as mutations at this locus have been associated with autosomal-recessive neonatal-onset primary coenzyme Q10 deficiency.[provided by RefSeq, Sep 2010] (NCBI Entrez Gene Database, 57017)
Genes: ACTL6B, ANO8, UBC

## CCDC109B
coiled-coil domain containing 109B.  (NCBI Entrez Gene Database, 55013)
Genes: UBC, ZBTB16

## SECISBP2L
SECIS binding protein 2-like.  (NCBI Entrez Gene Database, 9728)
Genes: ATF7IP, SMAD3, UBC

## TSNAXIP1
translin-associated factor X interacting protein 1.  (NCBI Entrez Gene Database, 55815)
Genes: APP, HNF4A, TSNAX, UBE2L3

## RRNAD1
ribosomal RNA adenine dimethylase domain containing 1.  (NCBI Entrez Gene Database, 51093)
Genes: ELAVL1

## YIF1B
Yip1 interacting factor homolog B (S. cerevisiae).  (NCBI Entrez Gene Database, 90522)
Genes: ATP6V1B2, UBC

## ZNF329
zinc finger protein 329.  (NCBI Entrez Gene Database, 79673)
Genes: NRF1, SMAD3

## GUSBP1
glucuronidase, beta pseudogene 1.  (NCBI Entrez Gene Database, 728411)
Genes: EEF1A1, FGFR3, SETDB1, SUMO2, TP53, UNC119

## TBC1D8B
TBC1 domain family, member 8B (with GRAM domain). This gene encodes a protein with a TBC (Tre-2/Bub2/CDC16) domain. Some mammalian proteins with this domain have been shown to function as Rab-GAPs by binding to specific Rab proteins and affecting their GTPase activity. Alternative splicing results in multiple transcript variants. [provided by RefSeq, Sep 2011] (NCBI Entrez Gene Database, 54885)
Genes: CLTA, CLTC, DNAJC6, HNF1A, HSPA8, UBC

## ZBTB37
zinc finger and BTB domain containing 37.  (NCBI Entrez Gene Database, 84614)
Genes: HNF4A, SH3BP4

## SLC25A32
solute carrier family 25 (mitochondrial folate carrier), member 32. This gene encodes a member of the P(I/L)W subfamily of mitochondrial carrier family transport proteins. The encoded protein transports folate across the inner mitochondrial membrane. Alternatively spliced transcript variants have been described. [provided by RefSeq, Mar 2013] (NCBI Entrez Gene Database, 81034)
Genes: ELAVL1, HNF4A, HNRNPU, UBC

## ZMYND12
zinc finger, MYND-type containing 12.  (NCBI Entrez Gene Database, 84217)
Genes: NRF1

## LYRM4
LYR motif containing 4.  (NCBI Entrez Gene Database, 57128)
Genes: HNF4A, NECTIN2, SLC25A28, SLC25A37, UBC

## LRRCC1
leucine rich repeat and coiled-coil centrosomal protein 1.  (NCBI Entrez Gene Database, 85444)
Genes: C14orf119, CAPNS1, FADD, UBC

## NSUN3
NOP2/Sun domain family, member 3.  (NCBI Entrez Gene Database, 63899)
Genes: UBC

## GPM6B
glycoprotein M6B. This gene encodes a membrane glycoprotein that belongs to the proteolipid protein family. Proteolipid protein family members are expressed in most brain regions and are thought to be involved in cellular housekeeping functions, such as membrane trafficking and cell-to-cell communication. [provided by RefSeq, Apr 2009] (NCBI Entrez Gene Database, 2824)
Genes: CLN8, EGFR, ELAVL1, SLC6A4

## SLC44A3
solute carrier family 44, member 3.  (NCBI Entrez Gene Database, 126969)
Genes: UBC

## RAB40A
RAB40A, member RAS oncogene family. This gene encodes a member of the Rab40 subfamily of Rab small GTP-binding proteins that contains a C-terminal suppressors of cytokine signaling box. [provided by RefSeq, Apr 2010] (NCBI Entrez Gene Database, 142684)
Genes: HSP90AA1, HSP90AB1, UBC

## FAM189A1
family with sequence similarity 189, member A1.  (NCBI Entrez Gene Database, 23359)
Genes: NRF1

## METTL25
methyltransferase like 25.  (NCBI Entrez Gene Database, 84190)
Genes: APP

## PTTG2
pituitary tumor-transforming 2.  (NCBI Entrez Gene Database, 10744)
Genes: APP, CDK1

## SLC16A8
solute carrier family 16 (monocarboxylate transporter), member 8. SLC16A8 is a member of a family of proton-coupled monocarboxylate transporters that mediate lactate transport across cell membranes (Yoon et al., 1999 [PubMed 10493836]).[supplied by OMIM, Apr 2010] (NCBI Entrez Gene Database, 23539)
Genes: DNAJB9, HCAR1, RAB1A

## KLHL36
kelch-like family member 36.  (NCBI Entrez Gene Database, 79786)
Genes: COPS5, CUL3, HSP90AA1, HSP90AB1, NUDCD3, UBC

## MYLK4
myosin light chain kinase family, member 4.  (NCBI Entrez Gene Database, 340156)
Genes: CDC37, COPS5, HSP90AA1, HSP90AB1

## NUDT15
nudix (nucleoside diphosphate linked moiety X)-type motif 15.  (NCBI Entrez Gene Database, 55270)
Genes: NRF1, SRD5A3

## LMAN1L
lectin, mannose-binding, 1 like.  (NCBI Entrez Gene Database, 79748)
Genes: LRRK1

## KIAA0513
KIAA0513.  (NCBI Entrez Gene Database, 9764)
Genes: APP, HAX1, INTS4, NRF1, WWC1

